Disease: autosomal recessive congenital ichthyosis 11
Species: Homo sapiens
Database: Alliance of Genome Resources disease annotations
Description: An autosomal recessive congenital ichthyosis characterized by ichthyosis, hypotrichosis, photophobia, corneal opacity, pingueculum, blepharitis, marked acanthosis, otrhohyperkeratosis and hyperkeratosis that has material basis in homozygous mutation in the ST14 gene on chromosome 11q24.
Identifier: DOID:0060720
Synonyms: ARCI11; ARIH; autosomal recessive ichthyosis with hypotrichosis; hypotrichosis-congenital ichthyosis syndrome; ichthyosis and follicular atrophoderma with hypotrichosis and hypohidrosis; ichthyosis, follicular atrophoderma, hypotrichosis, and hypohidrosis
Parent terms: is a autosomal recessive congenital ichthyosis; is a hypotrichosis
Evidence codes: IAGP association of genotype and phenotype

Associated genes (1):
- ST14 (ST14 transmembrane serine protease matriptase): implicated, IAGP
